microRNA set: UUUGUAC
Species: Arabidopsis thaliana
Database: miEAA, miRBase Seed family mature

microRNAs (1):
ath-miR5014b
